HIF1A (hypoxia inducible factor 1 subunit alpha)
Homo sapiens, ChEA3, GTEx co-expression library

Content: the 300 genes whose expression follows the factor's most closely across GTEx samples

Co-expressed genes (300):
IKBIP, ADAM9, PAPPA, STEAP1, IGF2BP2, ULBP3, LINC02454, TRAM2, CKAP4, PLOD2, GPX8, YIPF5, TPM4, WNT5A, RCN1, KCNK2, KDELR3, ANXA5, SNAPC1, MME, TRAM1, COL1A2, ARF4, FAP, LOX,
LOXL2, LINC01204, MYOSLID, TXNRD1, RCN3, LINC00941, ASCC3, CCBE1, CALU, COL6A3, MIR4435-2HG, TAF1B, CCN4, STEAP1B, DKK1, CLEC11A, LINC01111, THBS1, CD109, ANXA2, HMGA2, GREM1, FKBP14, HIF1A-AS1, LINC01119,
CYTOR, INSYN2B, MIR221, FKBP10, LINC00619, TMX1, HTR7P1, ADAMTS2, ADAM12, OR7E12P, HAS2, CTSC, NABP1, TMEM50A, HS3ST3A1, SRGAP1, IL1R1, OSTC, LINC01117, LINC01426, GARS1, IGF2BP3, RECQL, COPB1, ASAP1,
VGLL3, LINC02015, ARSJ, RPSAP52, DAB2, C5orf15, BRIX1, COL5A2, GCNT1, PTX3, SEC24D, SEPTIN11, SHC1, FBN1, TWIST2, CCDC80, AZI2, POGLUT2, LINC00968, OSMR, TNFRSF10D, TNPO1, ULBP2, RFX8, ADAMTS12,
SAR1A, LINC01085, ADM, MIR199A2, CUL4B, EIF4A1, NANP, CNIH1, P3H1, AGAP2-AS1, MAN2A1, SELENOF, COL1A1, OPN3, LINC00517, ABL2, COPB2, WASHC5, ECT2, IFNE, SWINGN, PCOLCE, GLB1, CTHRC1, FN1,
TMEM119, TGFBI, MGAT2, CHPF2, PCDHGB4, PCDHGA11, PSG5, FUCA2, RECK, ADAM10, HERC4, DSEL, CTSL, NT5E, OR1J4, ACBD3, LNCTAM34A, EXT2, MYOF, SLFN12, GNB4, ERI1, XPOT, SLC35B2, SERPINE1,
TAF2, PLOD1, SPOCD1, MPP4, FNDC3B, NIP7, GNPNAT1, STT3A, DIRC1, TMEM200A, LINC00960, DCAF13, LINC00525, UGCG, DCBLD2, FRMD6, TOP1, BCL2L2-PABPN1, BAX, SURF4, TICAM2, AP3B1, EIF2AK4, GTF2H3, TNPO1-DT,
GANAB, SPTLC1, PSG1, TMEM165, RUNX2, FAF2, PIMREG, GPR176, TWIST1, NIPA2, EMC1, GLMP, TOR1A, DCBLD1, PPIB, RAB1A, ALDH1L2, FGF5, ACTR3, TARS1, COPA, C14orf119, SPRY4-AS1, RPE, GDF5,
FCF1, PSMD5, MINPP1, PCDH18, DPYD, TBC1D8B, TMX3, PRR16, RAB13, ADAM17, CDK4, HFE, LINC01775, LINC00601, CEMIP, LRRC59, FAS, SNX6, GALNT5, SLC35F5, OR1J2, PCDHGA12, PRCP, PUM3, ZNF281,
UBE2Z, C1GALT1C1, ADAMTS6, ASPH, ELK3, SEC23IP, SLC1A5, RAI14, PDIA6, HS3ST3B1, LINC01465, FTSJ1, PXDN, RAP1B, TSSC2, PRRC1, FBN2, ITPRIPL2, SLC25A24, PTGER2, EIF2S2, LMO7-AS1, GAS6-DT, SNAI2, C6orf120,
CMKLR2, SLC30A7, RUVBL1, RARS1, ARHGAP18, TNFRSF10B, ATP13A3, GOLT1B, GART, KDELR2, CYP7B1, DCTD, PRKDC, LDHA, PALM2AKAP2, XRN2, EPG5, ULBP1, SSB, SNHG3, DSE, ITGB1, PRKD1, MTHFD1L, P3H4,
KIRREL1, EDA2R, ZNF469, TBC1D17, FSTL1, UGGT1, KIF23, FANCB, NCSTN, SERPINH1, TAF1A, SKP2, MMP14, LINC01483, ACTR2, ABCE1, LYRM4-AS1, SMURF2, RPL13AP20, FOSL1, NID2, TWF1, SLC38A2, KIF20A, LRRC42
